Angioma, Cavernous
Homo sapiens, DisGeNET, all sources

UMLS: C1959589
Class: Neoplastic Process

Score below 0.1, mostly text-mined (9):
- KRIT1 (KRIT1 ankyrin repeat containing)
- PDCD10 (programmed cell death 10)
- CCM2 (CCM2 scaffold protein)
- BCL2 (BCL2 apoptosis regulator)
- EPHB2 (EPH receptor B2)
- MAPK1 (mitogen-activated protein kinase 1)
- MAPK8 (mitogen-activated protein kinase 8)
- CFLAR (CASP8 and FADD like apoptosis regulator)
- ROCK2 (Rho associated coiled-coil containing protein kinase 2)
